Kinase: SGK2 (serum/glucocorticoid regulated kinase 2)
Species: Homo sapiens
Database: KEA3, ARCHS4.coexp library
Content: genes co-expressed with the kinase across public RNA-seq samples

Co-expressed genes (300):
EPHX1, F12, ORM1, ADIPOQ, TRIM15, F9, PHGR1, CYP3A4, ARG1, HMGCS2, C8B, FGA, HSD11B2, CPN2, AQP8, CFHR2, ECHDC2, PLGLB2, SEMA4G, PAH, KHK, CEBPA, PTPRH, PPARG, BAAT,
FMO3, ALB, AOX1, PLG, RBP5, FTCD, APOH, RBP4, MST1L, MTTP, ADH1C, SERPINA10, BHMT, GPX2, THRSP, CFHR5, BOK, SAA4, HRG, ISX, GLYCTK, FGG, ECHDC3, ITIH4, ACY1,
APOC1, SLC28A1, TMEM82, MRAP, FABP4, TFR2, ALDH1L1, STBD1, MUC13, CIDEA, USH1C, NXPE4, AKR7A3, SLC17A2, CYP2D6, ADH4, CLCA4, C2, ASGR2, GJB1, HPN, ACSF2, ACADS, CYP4A11, PCK1,
ACADVL, MYH14, CYP4F12, OAF, AZGP1P1, PBLD, ACSM2A, HPR, ENTPD5, CCL15-CCL14, PCK2, SLC10A1, DPYS, HNF4A, ALDH2, SLC38A3, CFHR1, HGD, G6PC1, ACMSD, LYPD8, MISP, AGPAT2, C3, PRAP1,
GPT, HAO1, C4BPA, EPB41L4B, AQP7, F2, ANGPTL8, IHH, APOA5, SLC9A3, A1CF, CFH, ABCB11, SDCBP2, EHHADH, HAO2, SLC25A47, BTNL3, INHBC, MASP2, F13B, GPD1, CYP2C9, SLC27A2, CYP2A6,
ITIH3, KRT20, CYP2E1, ACSL1, ACSS2, SERPINC1, TMT1A, GBP7, PROC, ACSM5, SERPINA4, EPS8L3, PON3, AADAC, DIO1, A1BG, TST, CYP8B1, CPB2, HP, GPAM, MAOA, ORM2, SERPINA11, CDHR2,
SLC39A5, LRG1, HGFAC, CEACAM1, GLYATL1, C3P1, SERPIND1, CFB, NR1H4, PON1, CFHR3, GBA3, APOC4-APOC2, PLS1, TMEM176A, VIL1, CFI, GCKR, TMEM37, PRXL2A, APOC4, CREB3L3, F7, MS4A12, AOC3,
SLCO1B1, CYP2C19, ACSM2B, HSD17B6, HPD, GPA33, CDHR5, ITIH2, CYP4A22, LBP, GLYAT, C8G, OTC, SLC22A7, SLC17A4, PLEKHG6, ACOX1, TMEM54, BHMT2, MLXIPL, HSD11B1, SEC16B, LPL, VTN, TSPAN8,
HABP2, RNF128, C4A, AFM, NHERF4, ABCG8, LRP5, FABP1, FAM3D, SULT2A1, SERPINF2, SLC26A3, MST1, ACO1, ANG, FGB, PRODH2, AGXT, ZG16, CIDEC, ADH6, TJP3, SELENOP, ACACB, CYP2C18,
ANGPTL3, FZD4, MBL2, KNG1, TAT, PNPLA2, DGAT2, TMEM45B, NR1I2, CYP2C8, SERPINA1, FETUB, CGN, PC, GYS2, C8A, EPS8L2, SLC2A2, CLRN3, TRIM31, MST1P2, TSKU, HPX, RETSAT, ALDH4A1,
SHMT1, UCP1, C6, TMPRSS6, CES2, MAT1A, TDO2, APCS, CYP4F2, CDH17, ENTPD8, ACAA2, ADH1B, ASL, RNASE4, SLC22A1, ADH1A, CFHR4, APOC3, MTND4P20, C5, CYP2B6, LGALS4, AGXT2, TF,
UROC1, ASPG, PRR15L, ABCG5, MOGAT2, GCNT3, TMEM238L, ITIH1, MYO1D, AKR1C4, FGL1, CES1, CYP2J2, SLC38A4, ASGR1, ARHGEF16, AMBP, LDHD, ABCC6, MTARC2, TMEM176B, FMO5, C9, ASS1, FUT3
